Compound: 4-NONYLPHENOL
Species: Homo sapiens
Database: DGIdb

Targets (5):
- ALDH1A1 (aldehyde dehydrogenase 1 family member A1): DTC
- ESR1 (estrogen receptor 1): DTC
- KCNH2 (potassium voltage-gated channel subfamily H member 2): DTC
- NFE2L2 (NFE2 like bZIP transcription factor 2): DTC
- RORC (RAR related orphan receptor C): DTC
